Organism: Danio rerio
Source: Gene Ontology annotations
Aspect: biological process
Evidence codes: IDA direct assay

Genes annotated directly (1):
- slc5a8l (solute carrier family 5 member 8, like): involved in, IDA PMID:17255103

Further genes annotated to more specific terms (1):
- slc16a3a (solute carrier family 16 member 3a)

GO term: lactate transport
The directed movement of lactate into, out of or within a cell, or between cells, by means of some agent such as a transporter or pore. Lactate is 2-hydroxypropanoate, CH3-CHOH-COOH; L(+)-lactate is formed by anaerobic glycolysis in animal tissues, and DL-lactate is found in sour milk, molasses and certain fruit juices.
Identifier: GO:0015727
Parent terms: is a monocarboxylic acid transport; is a organic hydroxy compound transport
Child terms with annotated genes: lactate transmembrane transport (1)
